Organism: Homo sapiens
Source: Harmonizome dataset Phosphosite Textmining Biological Term Annotations
Set type: biological term
Association: protein-biological term associations by occurrence of biological term in abstracts of publications describing phosphosite on protein
Measurement: association by text-mining

Genes (81):
- SGK3 (serum/glucocorticoid regulated kinase family member 3)
- VAX2 (ventral anterior homeobox 2)
- H3C1 (H3 clustered histone 1)
- CTNNB1 (catenin beta 1)
- PTK2 (protein tyrosine kinase 2)
- POU1F1 (POU class 1 homeobox 1)
- ENAH (ENAH actin regulator)
- NKX3-1 (NK3 homeobox 1)
- PRDX2 (peroxiredoxin 2)
- PRKRA (protein activator of interferon induced protein kinase EIF2AK2)
- LASP1 (LIM and SH3 protein 1)
- CDX2 (caudal type homeobox 2)
- LHX3 (LIM homeobox 3)
- PAX6 (paired box 6)
- PLCG1 (phospholipase C gamma 1)
- LLGL2 (LLGL scribble cell polarity complex component 2)
- NANOG (Nanog homeobox)
- LLGL1 (LLGL scribble cell polarity complex component 1)
- PITX2 (paired like homeodomain 2)
- TP63 (tumor protein p63)
- H2AX (H2A.X variant histone)
- TP53 (tumor protein p53)
- HOXA10 (homeobox A10)
- YAP1 (Yes1 associated transcriptional regulator)
- ZFHX3 (zinc finger homeobox 3)
- NKX2-1 (NK2 homeobox 1)
- RAF1 (Raf-1 proto-oncogene, serine/threonine kinase)
- NKX2-5 (NK2 homeobox 5)
- CHEK1 (checkpoint kinase 1)
- HES1 (hes family bHLH transcription factor 1)
- LIMK2 (LIM domain kinase 2)
- HOXA9 (homeobox A9)
- MAPK3 (mitogen-activated protein kinase 3)
- MAPK1 (mitogen-activated protein kinase 1)
- CUX1 (cut like homeobox 1)
- RELA (RELA proto-oncogene, NF-kB subunit)
- GATA4 (GATA binding protein 4)
- MAP3K5 (mitogen-activated protein kinase kinase kinase 5)
- HES6 (hes family bHLH transcription factor 6)
- HOXB6 (homeobox B6)
- ELF4 (E74 like ETS transcription factor 4)
- EZH2 (enhancer of zeste 2 polycomb repressive complex 2 subunit)
- HHEX (hematopoietically expressed homeobox)
- CLDN1 (claudin 1)
- SHOX (SHOX homeobox)
- ATM (ATM serine/threonine kinase)
- NCOR2 (nuclear receptor corepressor 2)
- RAG1 (recombination activating 1)
- CREB1 (cAMP responsive element binding protein 1)
- TLX1 (T cell leukemia homeobox 1)
- PDX1 (pancreatic and duodenal homeobox 1)
- MARCKS (myristoylated alanine rich protein kinase C substrate)
- BAD (BCL2 associated agonist of cell death)
- LCK (LCK proto-oncogene, Src family tyrosine kinase)
- RPS6KA1 (ribosomal protein S6 kinase A1)
- POU5F1 (POU class 5 homeobox 1)
- MSX2 (msh homeobox 2)
- GMNN (geminin DNA replication inhibitor)
- PIP4K2B (phosphatidylinositol-5-phosphate 4-kinase type 2 beta)
- PRKAA2 (protein kinase AMP-activated catalytic subunit alpha 2)
- IRX2 (iroquois homeobox 2)
- SH3BP2 (SH3 domain binding protein 2)
- POU2AF1 (POU class 2 homeobox associating factor 1)
- PTPN1 (protein tyrosine phosphatase non-receptor type 1)
- TRIM28 (tripartite motif containing 28)
- PHOX2A (paired like homeobox 2A)
- DLX5 (distal-less homeobox 5)
- AKT1 (AKT serine/threonine kinase 1)
- MAPK8 (mitogen-activated protein kinase 8)
- NKX3-2 (NK3 homeobox 2)
- AJUBA (ajuba LIM protein)
- NR5A1 (nuclear receptor subfamily 5 group A member 1)
- MEN1 (menin 1)
- EN2 (engrailed homeobox 2)
- TLE1 (TLE family member 1, transcriptional corepressor)
- HAVCR2 (hepatitis A virus cellular receptor 2)
- HOXB7 (homeobox B7)
- NF2 (NF2, moesin-ezrin-radixin like (MERLIN) tumor suppressor)
- MAPK14 (mitogen-activated protein kinase 14)
- FOXO1 (forkhead box O1)
- DLX3 (distal-less homeobox 3)

Gene list: homeodomain-proteins
